Organism: Homo sapiens
Source: MSigDB 2026.2.Hs, WikiPathways

Members (26):
SALL4, ZBTB16, AXIN2, WNT1, FLT3, PML, GSK3B, LRP6, AKT1, TCF3, LEF1, JUP, APC, CSNK1A1, PPARD, CCND1, PYGO1, MYC, WIF1, DKK1, FZD6, RUNX1T1, CTNNB1, RARA, BCL9,
LRP5

Gene set: WP_WNT_BETA_CATENIN_SIGNALING_IN_LEUKEMIA
Wnt beta catenin signaling in leukemia
Exact source: WP3658
